GO term: stimulatory C-type lectin receptor signaling pathway
Species: Sus scrofa
Database: Gene Ontology annotations
Description: The series of molecular signals initiated by the binding of C-type lectin to its receptor on the surface of a target cell, and resulting in cellular activation.
Identifier: GO:0002223
Synonyms: stimulatory C-type lectin receptor signalling pathway
Parent terms: is a innate immune response activating cell surface receptor signaling pathway; is a cellular response to lectin
Aspect: biological process
Evidence codes: IBA biological aspect of ancestor; IEA electronic annotation; ISS sequence or structural similarity

Genes annotated directly (7):
- LOC100523789 (NKG2-A/NKG2-B type II integral membrane protein): involved in, IBA
- SYK (spleen associated tyrosine kinase): involved in, IEA
- PLCG2 (phospholipase C gamma 2): involved in, IEA
- LOC100519314 (killer cell lectin-like receptor subfamily E member 1): involved in, IBA
- TYROBP (transmembrane immune signaling adaptor TYROBP): involved in, ISS; IEA
- LOC106507518 (natural killer cells antigen CD94): involved in, IBA
- KLRD1 (killer cell lectin like receptor D1): involved in, IBA; IEA
